microRNA set: GO0071397 cellular response to cholesterol
Species: Homo sapiens
Database: miEAA, miRWalk GO mature

microRNAs (30):
hsa-let-7b-5p, hsa-miR-10b-5p, hsa-miR-122-5p, hsa-miR-125b-5p, hsa-miR-1301-3p, hsa-miR-148b-3p, hsa-miR-186-5p, hsa-miR-18a-5p, hsa-miR-191-5p, hsa-miR-192-5p, hsa-miR-19b-3p, hsa-miR-212-3p, hsa-miR-221-3p, hsa-miR-26a-5p, hsa-miR-31-3p, hsa-miR-3176, hsa-miR-324-5p, hsa-miR-326, hsa-miR-331-3p, hsa-miR-335-5p, hsa-miR-338-3p, hsa-miR-422a, hsa-miR-505-3p, hsa-miR-628-3p, hsa-miR-7-5p,
hsa-miR-769-3p, hsa-miR-877-3p, hsa-miR-92a-3p, hsa-miR-940, hsa-miR-96-5p
